protein/peptide modification: decreased (tunicamycin)
Saccharomyces cerevisiae S288C, Saccharomyces Genome Database phenotype annotations

Parent terms: is a protein/peptide modification: decreased

Genes whose perturbation gives this phenotype (3):
- SNT1 (Snt1p): null, classical genetics, Slt2p phosphorylation in response to tunicamycin is decreased PMID:18487345
- SIF2 (Sif2p): null, classical genetics, Slt2p phosphorylation in response to tunicamycin is decreased PMID:18487345
- HOS2 (histone deacetylase HOS2): null, classical genetics, Slt2p phosphorylation in response to tunicamycin is decreased PMID:18487345
